# UUGGGGU

Organism: Homo sapiens
Source: miEAA, miRBase Seed family mature

microRNAs (1):
- hsa-miR-5572
